# Neoplasms, Vascular Tissue

Organism: Homo sapiens
Source: Enrichr library DisGeNET
Set type: genes associated with a disease
Resource: https://www.disgenet.org

Genes (12):
- EIF2AK4 (eukaryotic translation initiation factor 2 alpha kinase 4)
- JAG1 (jagged canonical Notch ligand 1)
- KDR (kinase insert domain receptor)
- KRT19 (keratin 19)
- NDP (norrin cystine knot growth factor NDP)
- P4HTM (prolyl 4-hydroxylase, transmembrane)
- PECAM1 (platelet and endothelial cell adhesion molecule 1)
- PLD2 (phospholipase D2)
- PTN (pleiotrophin)
- SMN1 (survival of motor neuron 1, telomeric)
- SMN2 (survival of motor neuron 2, centromeric)
- VEGFA (vascular endothelial growth factor A)
